Gene set: PMC1716201__F1
Species: Homo sapiens
Database: Harmonizome dataset PFOCR Pathway Figure Associations 2024
Description: Chronic lymphocytic leukemia requires BCL2 to sequester prodeath BIM, explaining sensitivity to BCL2 antagonist ABT-737 (Pathway Figure Optical Character Recognition, )
Study: PMC1716201
Link: https://pfocr.wikipathways.org/figures/PMC1716201__F1.html
Set type: pathway
Association: protein-pathway associations extracted from figures in published literature
Measurement: association by literature curation

Genes (8):
- BIK (BCL2 interacting killer)
- MCL1 (MCL1 apoptosis regulator, BCL2 family member)
- HRK (harakiri, BCL2 interacting protein)
- BMF (Bcl2 modifying factor)
- BCL2 (BCL2 apoptosis regulator)
- BAD (BCL2 associated agonist of cell death)
- BAX (BCL2 associated X, apoptosis regulator)
- BID (BH3 interacting domain death agonist)
